Organism: Homo sapiens
Source: ChEA3, ReMap ChIP-seq library
Content: genes near the strongest ChIP-seq peaks of the factor, merged over experiments

Putative targets (1454):
MT-TG, MT-ND3, MT-TR, MT-CO3, MT-ND4L, MT-ND4, MT-ATP6, MT-ATP8, MT-TK, MT-CO2, MT-TD, MT-TS1, MT-CO1, MT-TY, MT-TC, MT-TN, MT-TA, MT-TW, MT-TH, MT-TS2, MT-ND2, MT-TM, MT-TQ, MT-TL2, MT-TI,
MT-ND5, MT-ND1, MT-TL1, MT-RNR2, MT-TV, MT-ND6, MT-TE, MT-CYB, MT-RNR1, MT-TF, MT-TT, MT-TP, FSCN2, ACTG1, NHERF2, TSC2, NTHL1, DLL4, RN7SL219P, NPW, ZNF598, YKT6, NUDT14, FBXL16, GCK,
MIR5684, LAMA5-AS1, NR2F6, METRN, JAG2, DBH, JUNB, NPDC1, FAAP100, ANTKMT, FUT7, LAMA5, DBH-AS1, GPR84, GINS2, DRC10, TPCN1, KISS1R, WDR24, ABCA2, MPG, ARID3A, RHBDF1, LINC02908, LINC01730,
TMEM61, TLE5, ENTPD2, LINC02874, LINC00592, KANK2, R3HDM4, LINC01342, HAGHL, CCDC78, JMJD8, ID1, MIR3193, PTK6, PRDX2, CRTC1, KIAA1614-AS1, CACNA1A, MIR200B, MIR200A, CA5A, OR7E47P, MCF2L-AS1, TFF3, MIR429,
KRT80, SRMS, PDE6B, FNDC11, NACC2, RN7SL381P, TUBB4B, MIR4758, MIR4740, CIMIP2A, DMPK, BSND, STUB1, TTLL10, BTBD17, RN7SL744P, STPG3, VPS18, PRRC2B, LSM7, SPPL2B, KCNH2, TFAP4, MIR7155, TMEM51-AS2,
E2F2, SIX5, MIR7114, LINC01569, LFNG, NSMF, CDC25B, MIR339, STPG3-AS1, SLC7A4, CENPB, ATG101, BABAM1, CCDC88B, LINC01346, FLRT1, MIR649, NELFB, PEDS1-UBE2V1, ARAP1, PEDS1, TCF20, RPS6KA4, STARD10, PABPN1L,
INSM1, ENTPD8, DM1-AS, RPS21, RNASEH2A, CPLANE2, MIR4648, SYNGR3, LINC00051, DMWD, CTRL, SCNN1D, NPTX1, MRPL38, MIR6726, ABALON, CCDC187, AP5S1, GPR142, MIR4692, BAHCC1, CHAC1, TTLL10-AS1, TOR4A, SYNE3,
IRF2BPL, TERT, FAM222A, DDRGK1, EDN2, RHBDL1, MIR1302-5, LZTS3, LINC01315, RN7SL663P, NDUFAF8, SRM, UBL4B, LINC01451, TEPSIN, RN7SL856P, ARHGEF19, KRT7, TMEM51, TMEM51-AS1, GADD45GIP1, PSMB10, LINC01786, SSTR5-AS1, RPLP2,
ATG16L2, DAND5, PIDD1, BANP, TLE2, SSTR5, RNU6-20P, SNORA52, PNPLA2, MIR6753, UTS2R, ATP4B, LINC02288, LINC01345, GFER, NOXO1, BCL2L1, UBE2J2, RINL, TSPEAR, PPP1R37, GALNS, PROX1-AS1, TMEM250, EEIG1,
ABHD11, NUAK2, GRIK3, SPEF1, LRRC74B, TEX19, RNA5SP45, TCIRG1, MYMK, MIR148B, LINC01686, RNU6-384P, CRACR2B, TRAPPC2L, TMEM234, MIR645, MASP2, CRYBA2, OCEL1, SLC34A3, EIF3I, CLDN9, FAM167B, TMEM88, KCNF1,
ADAMTSL2, FLNC, SBK2, BCAM, RAD23A, ZNF512B, GEMIN7-AS1, RNA5SP231, BEST2, ID3, ITPA, SAMD10, CABLES2, BICDL3P, SEC16A, TRIM65, CSRP1, C9orf163, MIR3621, CYB5D1, PPDPF, MIR375, USP2, CCDC183, USP2-AS1,
MPRIP, LINC01413, TNFRSF12A, TBC1D24, LRRC26, MIR4691, MIR6772, CIAO3, SHANK2-AS3, TTC16, MEF2D, PPP1R14B, LCAT, SYT7, MIR4457, PRPF6, CLDN6, TMEM141, CYP2W1, RN7SL265P, MIR7113, FUZ, SLC25A22, MED25, MIR1237,
NFIX, C20orf203, FKBP2, RNU6-1080P, MIR6515, P2RX6, FEV, KDM6B, ADGRG1, PANO1, TMEM210, NTN3, TRAPPC3, TSC22D4, TESC-AS1, TESC, MAP7D1, LINC01700, NOXA1, SYCE2, CALR, EXD3, THOC6, OPRD1, PDE9A,
HCFC1R1, RNU6-468P, JUP, NDUFS8, PDZD7, NYAP1, SFXN3, MIR5695, PLCB3, MIR3189, MIR657, MIR3065, IRF2BP2, TMEM143, KRTAP10-12, SSBP4, DIPK1B, SYNGR4, MACROD1, SRL, CABP7, KLHDC4, PUSL1, CD151, VEGFB,
SAPCD2, RGS16, AGPAT2, RHOT2, CPA5, CANT1, ITPKB-AS1, SBK3, HNRNPL, AKR1A1, RNF224, UNC13D, ANKRD13B, MIR26A2, PPP6R1, ACAP3, YEATS2-AS1, PTRH1, IGLV11-55, LRRC25, MIR6765, FARSA, AHRR, PROX1, UBOX5,
KIF17, TRAPPC9, GRK1, HM13-AS1, KIF19, CFAP157, LINC00304, MIR3664, DNAJC4, HDAC5, GIT1, LCK, SHC2, FARSA-AS1, CIMAP1D, PITPNM2-AS1, FASTKD5, MALAT1, PGS1, MSANTD1, WNT7B, MIR7-3HG, CBFA2T2, MIR4673, PTPRN2,
TSR3, GNPTG, LRFN4, KCNH3, IGLV6-57, TSPEAR-AS1, LGALS3BP, RN7SKP16, TEX44, RN7SL131P, BAIAP3, NOS3, TEF, AVPR2, MIR7-3, LINC00184, AGXT, FHL2, MIR1250, MAFA, PRR36, LINC01134, TRPT1, C1QTNF8, AVIL,
C1orf174, TXNRD2, SRP9, ISYNA1, COMT, MRPS11, MIR4761, MRPL46, MIR6757, NUDT22, BCR, MIR6727, NECAB3, MADCAM1, HSP90AB1, UCKL1, THAP7, SPACDR, IL17C, ZDHHC22, C1QTNF1, TJP2, THAP7-AS1, HMGN2, RPS10P7,
RNU6-495P, DAGLA, LINC01971, ELN, RN7SKP214, ZNF775, SLC25A34, LINC00322, LINC00608, FOXO6, MIR6800, E2F1, PIM3, REPIN1, MAFA-AS1, TBL3, CYSRT1, KCTD17, CKM, IGFN1, RIMS3, GPR146, GDF15, MAP6D1, ACTB,
TMEM9, RPL38, RASIP1, NIBAN2, LINC01022, LINGO3, HSPB1, RSPH6A, LINC01348, LINC02099, EXOC3-AS1, EXOC3, KCNIP3, CTDSP2, LINC00589, SERPIND1, MORN1, RER1, ANKRD65, RNU6-9, MAB21L4, RN7SKP92, CEP131, NECTIN2, WBP2,
MIR6768, HGH1, FBN3, LRRC10B, HCN2, CASZ1, UCKL1-AS1, MIR4488, ZNHIT2, KRT18, MED16, MUC1, POR, TMEM82, MIR4323, KCNH6, CEND1, MIR5707, TSPEAR-AS2, GARIN5A, SLC6A18, STX1A, EMC10, EFR3B, RABL6,
DCDC2B, SPTBN5, TM7SF2, TMEM198, CHPF, ZNF385A, GPR137, MIR6821, SRSF5, ACY1, VWA5B2, GLI1, ABHD14B, KRT8, TRIM47, RN7SL44P, ANKLE1, NR1D1, KRT7-AS, C1QTNF1-AS1, PSMB7, MIR92B, ATP2A3, ATP6V1F, LTBP3,
FLNC-AS1, MAMSTR, JUND, MIR3605, MIR3188, ZNF205, RNU6-487P, NHERF4, ACTL10, CCDC183-AS1, OGDH, SLC6A17, PEMT, KRT19, MDS2, GNB3, CLIC4, ALG3, EEF1AKMT4-ECE2, BICDL2, GFOD3P, HELZ2, JAM3, MRPL49, COX19,
LINC02139, FAU, RNF208, NEK6, TMEM278, ZBTB18, ZNF358, MIR1224, ITPKB-IT1, UMODL1-AS1, LCN15, GNA11, RN7SL508P, ABCA7, MMAB, CACNA1H, DEPP1, MIR4651, STK11, C1orf159, KLC3, ANO9, ATP11A-AS1, RNU6-684P, DGKZ,
RHOV, PSMG4, MFRP, IL17RC, NRARP, GSE1, ZNF7, KRTAP12-1, USHBP1, BTG2-DT, BTG2, MVK, IP6K3, ABHD14A-ACY1, PRCC, RN7SL838P, TUBB2B, ST14, TMEM53, KMT5C, TMED4, CCDC27, STAC2, MIR4310, LINC02575,
ARMH1, ARC, PCBP4, ARL4C, SBNO2, KCNK16, LINC02138, RNA5SP462, NPR2, RNU6-2, TBC1D16, EFHD2, KRT15, FAM53B-AS1, IZUMO1, CIROZ, RNU6-882P, POLR2L, MFNG, GPSM1, TMEM222, TMEM259, NEK8, RNF157-AS1, MIR4492,
MIR4647, FKBP6, CCDC40, PYGB, TSPAN4, AP1M1, TRIM50, SNHG20, SEC14L1, CBFA2T3, CYBA, FOXJ1, KRT86, BMP8B, KCND3-IT1, C20orf144, CNN2, ABHD14A, RNU6-48P, PRDX5, TRMT112, ZNRD2-DT, ZNRD2, TLCD1, GADD45G,
KRTAP4-3, SNORD4B, IL17RE, SNORD42A, ATOH8, KRTAP4-2, SNORD4A, BNIP5, MIR3132, RASD1, SPDEF, FAM89B, CDCA3, MIR202HG, DPF1, TTYH2, RBBP8NL, SLC25A34-AS1, USP5, SNORD42B, SYVN1, UAP1L1, MIR202, MIEF1, ABHD15,
MIR6751, RPL23A, PRDX1, UROC1, TMPRSS13, MRPL24, PCIF1, INHBE, RNF151, RAB34, CAMK2N2, RAI1-AS1, DGCR2, SEC14L5, MIR95, TSNARE1, ADGRD2, SYTL1, NDUFB7, MIR4319, SSC5D, EEF1A2, RPL29, TEDC2, SIGIRR,
SHARPIN, UBALD1, DCST1-AS1, MIR6803, MGRN1, LSM4, WDR97, RN7SL236P, KCNJ11, WRAP73, CTRC, PTOV1, MCOLN1, RN7SL477P, LINC00677, GREP1, TP53I13, INF2, ARMC7, CRIP2, PTGIR, RASAL1, WNT4, ACR, GSK3A,
TP73, TNFAIP2, L1CAM, SMIM1, ADAM15, FRMD1, RALB, LINC00926, SH3TC1, CHST13, TRIM62, NOL3, LINC01273, LINC02028, RHBDL3, EHBP1L1, TPPP3, CHD3, SCARNA16, PLPP2, SECTM1, MSL1, HES6, MIR6516, MIR5189,
MIR4284, LINC02092, PPIL2, RAB40C, DLGAP1-AS1, RNU6-131P, IGLV10-54, PTOV1-AS1, PROCA1, ELFN1-AS1, EXOC7, MIR6510, TSPAN31, NAA38, MIR3911, RARA, SNORA17A, SNORA78, RN7SL277P, SLC35B2, MSMP, MIR1203, ANAPC2, SSNA1, SLC25A39,
UBE2V1, MAF1, IQCN, SERTAD1, NAT14, SNHG9, POLR3K, MARCHF9, SNORA14A, RPS2, LINC01770, FUT1, TEKTIP1, MIR6127, THTPA, HSPBP1, HSF4, VWA1, MIR378D1, SCN3A, SLC25A47, FGF21, SMCR5, MAP3K12, LINC01353,
SPAG8, C12orf57, RNU7-1, GPATCH4, SLC6A19, PTPN6, ZFHX2, MBD3, IQCC, MIR6069, LZTS2, CECR3, TMEM203, TPRN, NDOR1, CLSTN1, TARBP2, PPL, AGAP2-AS1, AGAP2, DDX56, NRON, MIR4750, NAXE, MEX3D,
PEX10, MYL5, SNHG7, FAM167A, ACOT7, MYO7A, KRTAP4-1, MIR4710, ZNF488, GNG8, USE1, SLC9A3-AS1, CAPN9, CDK3, MAPKAPK2, LINC01987, LEMD1, CDK5RAP3, MCF2L, CDK4, CLDN3, MIR3909, CRELD1, TM7SF3, GRPEL2,
UQCC2, FBLIM1, LINC01280, MAP1LC3A, PTDSS2, BCAT2, FIGNL1, RNU4-32P, ASPSCR1, ESYT1, ZC3H10, GARIN4, TRADD, MIR6071, KLHDC8A, CROCC2, C1QTNF5, FBXL8, UQCC4, CERS4, SNRNP25, ADAM8, ATP5ME, C1QA, MFSD2A,
RARA-AS1, DUSP2, DLGAP1-AS2, C4orf50, HRH3, NOL4L-DT, IGSF21, IER5, CUEDC1, CRIP1, RN7SL280P, LCN8, MIR135B, TNS2, UPK2, EFNA4, CCDC24, TTYH3, MAP1LC3B, DPM2, TP53I11, MARS1, MIR4505, SMIM5, GHRH,
RPL41, PGPEP1, TNFRSF18, MIR6719, FZR1, DUSP22, EXD2, SNORA64, CENPM, ZNF580, BCL9L, PKP3, PEX11G, CCDC154, RN7SL454P, TTC39C, ZNF581, TOR2A, HMG20B, TMEM150B, NLRX1, BLACAT1, MGAT3-AS1, SEMA4C, ISOC2,
ARHGAP4, MED21, ZSCAN10, RNU1-123P, TPSD1, DDC, ELN-AS1, ANKRD39, KCNC4-DT, DYRK1B, OTOF, MIR4749, KRTAP4-4, ANKRD23, TMEM8B, RNU5E-1, DDC-AS1, NAA10, LCN12, MIR646HG, CCDC106, MIR6789, SNORA10, CDH15, RN7SKP250,
RN7SL263P, PCCA-AS1, TSTD1, MIR1227, BRSK1, LINC02870, RUNDC3A-AS1, RNU6-454P, STIP1, KCNC4, CBLC, GPRC5C, RNU6-708P, MIR3918, RNA5SP233, SF3A2, FOSL1, RNA5SP48, RNU5E-4P, USP36, SCYL1, PWWP2B, SRRM4, CCDC85B, QSOX2,
SPMIP6, INPPL1, LINC01079, LINC02151, NPPA, HINT2, GAS6-AS1, LNCNEF, ACE, SOX13, ZNF628, P3H3, RGS12, MFSD12, RCAN1, TNFRSF25, ALG12, RNU6-234P, EXOC3L4, BRI3, SH3BP5, TRIM46, CLIC3, TUBA4B, RN7SL513P,
TECPR1, PLEKHJ1, VASP, KRTCAP2, RNU6-1304P, FGD3, SNORA44, KIF1A, PLXNB2, FERMT3, SLC38A10, SNORA61, COBL, MCRIP1, CRELD2, SNORD99, RNA5SP463, ELFN2, SCX, MTX1, MAFK, TEDC1, MIR647, LINC00686, URM1,
MKNK2, MIR6802, ANKRD24, RNU6-1083P, DEDD2, EPHX1, NR4A1, ZNF526, ASTL, FLT3LG, NOTUM, RTN2, USH1C, MIR6795, DCST1, ATN1, MROH1, DCST2, SPINT1-AS1, LINC02074, FIBP, LINC01954, ZNF750, OGFOD2, MIR6504,
SIRT6, SPINT1, PSMD8, HPCAL4, FREY1, PLIN3, THBS3, MRPL20, PPP1R27, DRC12, ATF4, PPIE, HROB, NAV2-AS2, ZBTB7C-AS2, H4C2, GRIN1, MIR130B, TRIT1, AKT1S1, PNKP, B4GALT2, MTMR1, RN7SL523P, LTF,
MIR642A, PKMYT1, ADISSP, OLFML2B, SLC7A6, TPGS1, PPM1N, TBC1D17, PTOV1-AS2, PRR5-ARHGAP8, DOHH, NPPB, SH2D5, H4C1, PAXX, SLC1A7, MIR301B, MIR3186, LINC02692, KRTAP9-1, AHDC1, RN7SL574P, HEXD, H3C1, MED15,
SNHG12, KLHL22, HM13, CIMIP2C, MIR7112, TUBA1A, NRTN, PTH2, RNU7-160P, LTBR, ZNF784, TLE6, MIR1914, ACSF3, GCHFR, RFC2, LINC02034, MIR126, CIMIP5, LINC01975, S100A2, LINC01471, ATP6V0B, PRODH2, HIP1R,
RN7SL850P, GIPR, TIMM29, OGFOD3, YIPF2, C15orf62, PEX16, GFY, MTA1, F11R, H1-1, DIP2C-AS1, RN7SL657P, CCT7, PCK2, PRADC1, PEAK3, PKP1, LARGE2, S100A6, MVD, BSG, ABCC3, RNF26, KLHL35,
PTPRJ-AS1, MYADML2, PYCR1, SLC37A3, RAB19, GRB7, UNKL, PRPSAP1, SNAI3-AS1, ERF, GLB1L, STK16, TNFRSF13C, OXCT2, ATP6V1B1, RAPSN, ZSCAN21, ZDHHC1, UBE2I, LRRC8E, SERTAD3, MADD, TMEM63A, TUBA1C, PHGR1,
RN7SL688P, ELF3-AS1, FAM163B, PRR15L, SPIRE2, GRIN3B, INHA, RN7SL260P, KIAA0930, AMIGO1, KRTAP10-1, ABHD15-AS1, ZFPM1, NPFF, KRI1, KCND3-AS1, FAM32A, CCDC136, RSPH14, PA2G4, ERCC1, ADORA2A, PRPH, TRIM8, EVPL,
RANBP3, TUBB3, EPB41, JAGN1, KASH5, NTSR1, C8G, LOXL1-AS1, DCAF5, CELF3, EFNA3, NKPD1, JUN, RAB36, ARHGEF19-AS1, NPPA-AS1, FSCN1, MIR4292, OBSL1, NDUFB10, EIPR1-IT1, SELENOW, BRF1, FEM1A, MIR4254,
CYB561D1, JUN-DT, MYC, LINC01694, LACTBL1, YPEL1, COX6B2, TMEM39B, OTOG, SREBF2, CABP4, ASB4, NFKBIE, CDK5R2, FBXW5, FANCA, ELL, C18orf15, GPR152, B3GNT8, CD19, C6orf89, CASC11, B4GALNT4, RN7SKP276,
HDGF, MIR378I, AMH, ICMT, FMOD, LOXL1, TRNP1, USF1, ICMT-DT, INTS1, STAB1, SNORA80B, ODAD1, STXBP1, GCDH, PLA2G15, STRA6, BRICD5, MAP1A, RUNDC3A, RHPN1, MIR1286, DPP3, WDR90, PLA2G1B,
COXFA4L2, MATCAP1, S100A5, ERLN, MIR769, ATF5, A3GALT2, CDKN2D, TP53BP1, SRRM5, MMP25, ZNF576, TRMU, IRGQ, RHPN1-AS1, MVP, TRAF4, NT5C1A, CCDC9B, SUSD2, MIR5581, RPL18, SPHK2, MSI1, MIR4321,
SCNN1A, MIR4472-1, SACK1E, LRRC14B, TSSK2, KIAA0087, ODC1, ZDHHC19, PHLDA3, MTSS2, SPRYD3, SLC51A, CNP, MIR4632, ZNF335, FBF1, RGP1, IL4I1, PGLYRP1, CCDC61, RNU1-38P, NOP53-AS1, GET3, GBA2, TRNAU1AP,
NUP62, ELF3, ADRA2C, PNPLA6, SLC29A1, RMDN3, EMP3, WNT10A, ARL2, PGP, GRN, ARL2-SNX15, TPX2, RN7SL346P, U2AF2, MIR4688, LY6D, MEAK7, MCF2L2, CHRM4, EPCAM, MRPL58, GPR162, PC, MIR6081,
LRRC8D, NFAM1, PKN1, SDC1, DDX39A, TMEM205, ZNF787, RNA5SP448, LPCAT1, PPIL1, MIR7855, NOVA2, MDK, ST3GAL2, ESRP2, RAB3D, S100A4, MRPL11, MRPL53, TTC31, FN3KRP, PTGDS, PELI3, CCDC142, TMEM72-AS1,
NPTXR, S100A3, SEMA4B, MIR4729, STMN1, B3GNT9, DPYSL4, ABLIM2, HES3, RNA5SP392, S100A7, XRCC1, RNU6-453P, NFASC, CCDC167, FXYD6, DYNC2I2, MIR5694, ZNF213, CLIP2, RASSF4, MIR3917, MANBAL, MOGS, AKT1,
BCAR1, JADE1, RN7SKP119, KRT83, DENND6B, HSD11B2, SAXO5, LINC00311, PLPPR2, FXYD6-FXYD2, EXTL3, SCGN, BAD, CCDC159, MIR5093, SHISA7, CHMP6, MIR6868, SPATA2L, TIMP2, MLST8, CYC1, MIR6879, H3C2, CDK18,
POU2F2, XKR5, RPL13A, VENTX

Transcription factor: ASCL1 (achaete-scute family bHLH transcription factor 1)
